GO term: negative regulation of interleukin-4-mediated signaling pathway
Species: Homo sapiens
Database: Gene Ontology annotations
Description: Any process that stops, prevents or reduces the frequency, rate or extent of interleukin-4-mediated signaling pathway.
Identifier: GO:1902215
Synonyms: down regulation of IL-4-mediated signaling pathway; down regulation of interleukin-4-mediated signaling pathway; down regulation of interleukin-4-mediated signalling pathway; down-regulation of IL-4-mediated signaling pathway; down-regulation of interleukin-4-mediated signaling pathway; down-regulation of interleukin-4-mediated signalling pathway
Parent terms: is a negative regulation of cytokine-mediated signaling pathway; is a regulation of interleukin-4-mediated signaling pathway
Regulates: negatively regulates interleukin-4-mediated signaling pathway
Aspect: biological process
Evidence codes: IGI genetic interaction; IMP mutant phenotype

Genes annotated directly (2):
- PTPRC (protein tyrosine phosphatase receptor type C): involved in, IGI with IL4 (has input IL4; occurs in B cell) PMID:12574355
- PTPN2 (protein tyrosine phosphatase non-receptor type 2): involved in, IMP PMID:17210636
